oxidoreductase activity, acting on the CH-NH group of donors, NAD or NADP as acceptor (GO:0016646)
Danio rerio, FishEnrichr library GO Molecular Function 2018

Set type: genes annotated to a Gene Ontology molecular function

Genes (16):
aass, aldh1l1, dhfr, mthfd1a, mthfd1b, mthfd1l, mthfd2, mthfd2l, mthfr, ovca2, pycr3, qdpra, qdprb.1, qdprb.2, qdprb.4, zgc:153031
